URI1 (Homo sapiens): relations recorded in MSigDB transcription factor motif sets

URI1 has its expression controlled by ARNT; FOXJ1; LEF1; MAX; MYC; VSX1.